Organism: Drosophila melanogaster
Source: Gene Ontology annotations
Aspect: biological process
Evidence codes: IMP mutant phenotype

Genes annotated directly (1):
- Mmp2 (Matrix metalloproteinase 2): involved in, IMP PMID:28192468

GO term: cardioblast migration to the midline involved in heart rudiment formation
The orderly movement of a cardioblast toward the midline that contributes to the initial appearance of the heart rudiment.
Identifier: GO:0003319
Parent terms: is a cell migration to the midline involved in heart development; part of heart rudiment formation
